microRNA set: Connective tissue disease
Species: Homo sapiens
Database: miEAA, MNDR precursor

microRNAs (1):
hsa-let-7i
